Organism: Homo sapiens
Source: Enrichr library Rummagene transcription factors
Set type: gene sets mined from supplementary tables of open-access papers
Resource: https://rummagene.com/

Genes (13):
ACSL6 ATP1A1 CDC42SE2 FNIP1 GBP1 GBP2 GBP3 GBP4 GBP7 KLF12 LCP2 RAPGEF6 ZFHX4

Set: PMC4330252-gni-12-181-s004.pdf-26-ZFHX4 ZFHX4
Study: PMC4330252
